Disease: nephrotic syndrome type 21
Species: Rattus norvegicus
Database: Alliance of Genome Resources disease annotations
Description: A familial nephrotic syndrome characterized by onset of rapidly, progressive kidney dysfunction in the first year of life, proteinuria, and diffuse mesangial sclerosis that has material basis in homozygous or compound heterozygous mutation in the AVIL gene on chromosome 12q14.1.
Identifier: DOID:0112267
Synonyms: AVIL-RELATED CONDITION; NPHS21
Parent terms: is a autosomal recessive disease; is a familial nephrotic syndrome
Evidence codes: IEA electronic annotation

Associated genes (1):
- Avil (advillin): implicated via orthology, IEA based on AVIL (Hsa)
